# nickel cation transmembrane transport

Organism: Homo sapiens
Source: Gene Ontology annotations
Aspect: biological process
Evidence codes: IEA electronic annotation

The directed movement of nickel (Ni) cations across a membrane by means of some agent such as a transporter or pore.

Genes annotated directly (1):
- SLC11A2 (solute carrier family 11 member 2): involved in, IEA

Identifier: GO:0035444
Synonyms: nickel cation membrane transport
Parent terms: is a nickel cation transport; is a monoatomic cation transmembrane transport
